Organism: Homo sapiens
Source: Human Reference Atlas ASCT+B tables
Organ: allen brain
References: https://doi.org/10.64898/2025.12.15.694505

Gene markers (2):
CXCL14 ISL1

Cell type: OT D1 ICj, allen brain
Located in: olfactory tubercle
